Organism: Bos taurus
Source: Gene Ontology annotations
Aspect: biological process
Evidence codes: IEA electronic annotation

Genes annotated directly (1):
- GPR137B (G protein-coupled receptor 137B): involved in, IEA

GO term: positive regulation of protein localization to lysosome
Any process that activates or increases the frequency, rate or extent of protein localization to lysosome.
Identifier: GO:0150032
Parent terms: is a regulation of protein localization to lysosome; is a positive regulation of protein localization
Regulates: positively regulates protein localization to lysosome
